Disease: brucellosis
Species: Xenopus tropicalis
Database: Alliance of Genome Resources disease annotations
Description: A primary bacterial infectious disease that is caused by the bacteria of the genus Brucella, when humans come in contact with contaminated animals or animal products or ingestion of infected food products. The disease has symptom fever, has symptom sweat, has symptom headache, has symptom back pain, has symptom physical weakness, has symptom joint pain and has symptom fatigue.
Identifier: DOID:11077
Synonyms: brucelloses; Cyprus fever; Cyprus fevers; Malta fever; Maltese fever; pulmonary brucelloses
Parent terms: is a primary bacterial infectious disease; is a Gram-Negative Bacterial Infections
Evidence codes: IEA electronic annotation

Associated genes (7):
- cxcl2 (C-X-C motif chemokine ligand 2): implicated via orthology, IEA based on CXCL8 (Hsa)
- cxcl8a (C-X-C motif chemokine ligand 8a gene 1): implicated via orthology, IEA based on CXCL8 (Hsa)
- cxcl8a.2 (C-X-C motif chemokine ligand 8a gene 2): implicated via orthology, IEA based on CXCL8 (Hsa)
- cxcl8b.2 (C-X-C motif chemokine ligand 8b gene 2): implicated via orthology, IEA based on CXCL8 (Hsa)
- dmbt1l (deleted in malignant brain tumors 1 protein like): marker via orthology, IEA based on CD163 (Hsa)
- ifng (interferon gamma): marker via orthology, IEA based on IFNG (Hsa)
- pde4a (phosphodiesterase 4A): marker via orthology, IEA based on Pde4a (Rno)
